Set: DG(22:0/0:0/16:1n7)
Species: Homo sapiens
Database: Harmonizome dataset HMDB Metabolites of Enzymes
Link: http://www.hmdb.ca/metabolites/HMDB56090
Set type: metabolite
Association: protein-metabolite associations by manual literature curation
Measurement: association by literature curation

Genes (108):
- AGK (acylglycerol kinase)
- AKAP13 (A-kinase anchoring protein 13)
- ARAF (A-Raf proto-oncogene, serine/threonine kinase)
- ARHGAP29 (Rho GTPase activating protein 29)
- ARHGAP45 (Rho GTPase activating protein 45)
- ARHGEF2 (Rho/Rac guanine nucleotide exchange factor 2)
- ARHGEF28 (Rho guanine nucleotide exchange factor 28)
- AWAT1 (acyl-CoA wax alcohol acyltransferase 1)
- AWAT2 (acyl-CoA wax alcohol acyltransferase 2)
- BRAF (B-Raf proto-oncogene, serine/threonine kinase)
- CDC42BPA (CDC42 binding protein kinase alpha)
- CDC42BPB (CDC42 binding protein kinase beta)
- CDC42BPG (CDC42 binding protein kinase gamma)
- CDIPT (CDP-diacylglycerol--inositol 3-phosphatidyltransferase)
- CDS1 (CDP-diacylglycerol synthase 1)
- CDS2 (CDP-diacylglycerol synthase 2)
- CEL (carboxyl ester lipase)
- CHPT1 (choline phosphotransferase 1)
- CIT (citron rho-interacting serine/threonine kinase)
- DAGLA (diacylglycerol lipase alpha)
- DAGLB (diacylglycerol lipase beta)
- DEF8 (differentially expressed in FDCP 8 homolog)
- DGAT1 (diacylglycerol O-acyltransferase 1)
- DGAT2 (diacylglycerol O-acyltransferase 2)
- DGAT2L6 (diacylglycerol O-acyltransferase 2 like 6)
- DGKA (diacylglycerol kinase alpha)
- DGKB (diacylglycerol kinase beta)
- DGKD (diacylglycerol kinase delta)
- DGKE (diacylglycerol kinase epsilon)
- DGKG (diacylglycerol kinase gamma)
- DGKH (diacylglycerol kinase eta)
- DGKI (diacylglycerol kinase iota)
- DGKK (diacylglycerol kinase kappa)
- DGKQ (diacylglycerol kinase theta)
- GAL3ST1 (galactose-3-O-sulfotransferase 1)
- GMIP (GEM interacting protein)
- KSR1 (kinase suppressor of ras 1)
- KSR2 (kinase suppressor of ras 2)
- LIPC (lipase C, hepatic type)
- LIPE (lipase E, hormone sensitive type)
- LIPF (lipase F, gastric type)
- LIPG (lipase G, endothelial type)
- LPL (lipoprotein lipase)
- MOGAT1 (monoacylglycerol O-acyltransferase 1)
- MOGAT2 (monoacylglycerol O-acyltransferase 2)
- MOGAT3 (monoacylglycerol O-acyltransferase 3)
- MYO9B (myosin IXB)
- PCYT1A (phosphate cytidylyltransferase 1A, choline)
- PGS1 (phosphatidylglycerophosphate synthase 1)
- PITPNM1 (phosphatidylinositol transfer protein membrane associated 1)
- PLCB1 (phospholipase C beta 1)
- PLCB2 (phospholipase C beta 2)
- PLCB3 (phospholipase C beta 3)
- PLCB4 (phospholipase C beta 4)
- PLCD1 (phospholipase C delta 1)
- PLCD3 (phospholipase C delta 3)
- PLCD4 (phospholipase C delta 4)
- PLCE1 (phospholipase C epsilon 1)
- PLCG1 (phospholipase C gamma 1)
- PLCG2 (phospholipase C gamma 2)
- PLCH1 (phospholipase C eta 1)
- PLCH2 (phospholipase C eta 2)
- PLCZ1 (phospholipase C zeta 1)
- PLEKHM1 (pleckstrin homology and RUN domain containing M1)
- PLEKHM3 (pleckstrin homology domain containing M3)
- PLPP1 (phospholipid phosphatase 1)
- PLPP2 (phospholipid phosphatase 2)
- PLPP3 (phospholipid phosphatase 3)
- PNLIP (pancreatic lipase)
- PNLIPRP1 (pancreatic lipase related protein 1)
- PNLIPRP2 (pancreatic lipase related protein 2 (gene/pseudogene))
- PNLIPRP3 (pancreatic lipase related protein 3)
- PNPLA2 (patatin like domain 2, triacylglycerol lipase)
- PNPLA3 (patatin like domain 3, 1-acylglycerol-3-phosphate O-acyltransferase)
- PNPLA4 (patatin like domain 4, phospholipase and triacylglycerol lipase)
- PRKCA (protein kinase C alpha)
- PRKCB (protein kinase C beta)
- PRKCD (protein kinase C delta)
- PRKCE (protein kinase C epsilon)
- PRKCG (protein kinase C gamma)
- PRKCH (protein kinase C eta)
- PRKCI (protein kinase C iota)
- PRKCQ (protein kinase C theta)
- PRKCZ (protein kinase C zeta)
- PRKD1 (protein kinase D1)
- PRKD2 (protein kinase D2)
- PRKD3 (protein kinase D3)
- RAF1 (Raf-1 proto-oncogene, serine/threonine kinase)
- RAPGEF2 (Rap guanine nucleotide exchange factor 2)
- RASGRP1 (RAS guanyl releasing protein 1)
- RASGRP2 (RAS guanyl releasing protein 2)
- RASGRP4 (RAS guanyl releasing protein 4)
- RASSF1 (Ras association domain family member 1)
- ROCK1 (Rho associated coiled-coil containing protein kinase 1)
- ROCK2 (Rho associated coiled-coil containing protein kinase 2)
- SGMS1 (sphingomyelin synthase 1)
- SGMS2 (sphingomyelin synthase 2)
- SLC27A1 (solute carrier family 27 member 1)
- STAC3 (SH3 and cysteine rich domain 3)
- TNS2 (tensin 2)
- TRPC3 (transient receptor potential cation channel subfamily C member 3)
- TRPC6 (transient receptor potential cation channel subfamily C member 6)
- TRPC7 (transient receptor potential cation channel subfamily C member 7)
- UNC13A (unc-13 homolog A)
- UNC13B (unc-13 homolog B)
- UNC13C (unc-13 homolog C)
- VAV2 (vav guanine nucleotide exchange factor 2)
- VAV3 (vav guanine nucleotide exchange factor 3)
